# hyalurononglucosaminidase activity

Organism: Xenopus laevis
Source: Gene Ontology annotations
Aspect: molecular function
Evidence codes: IEA electronic annotation

Catalysis of the random hydrolysis of (1->4) linkages between N-acetyl-beta-D-glucosamine and D-glucuronate residues in hyaluronate.

Genes annotated directly: enables, IEA (8):
spam1.L, hyal2.S, cemip.L, cemip2.L, hyal4.L, cemip.S, hyal2.L, cemip2.S

Identifier: GO:0004415
Synonyms: hyaluronoglucosaminidase activity
Parent terms: is a hexosaminidase activity
